Disease: cutis laxa
Species: Rattus norvegicus
Database: Rat Genome Database disease ontology annotations
Description: A skin disease characterized by loose, hanging, wrinkled skin lacking in elasticity.
Identifier: DOID:3144
Synonyms: dermatolysis; dermatomegaly; loose skin
Parent terms: is a connective tissue disease; is a Genetic Skin Diseases
Child terms with annotated genes: autosomal dominant cutis laxa (3); occipital horn syndrome (1); wrinkly skin syndrome (1); multiple benign circumferential skin creases on limbs (2); Macrocephaly, Alopecia, Cutis Laxa, and Scoliosis (1); Autosomal Recessive Cutis Laxa (11)
Evidence codes: ISO sequence orthology; ISS sequence or structural similarity

Genes annotated directly (30):
- Brca2 (BRCA2, DNA repair associated): ISO from ClinVar PMID:25741868
- Atrx (ATRX, chromatin remodeler): ISO from ClinVar PMID:10995512
- Ltbp1 (latent transforming growth factor beta binding protein 1): ISO from ClinVar PMID:25741868
- Pycr1 (pyrroline-5-carboxylate reductase 1): ISO from ClinVar PMID:16233902; ISO from CTD PMID:19648921
- Scn4a (sodium voltage-gated channel alpha subunit 4): ISO from ClinVar PMID:1310898
- Chrnb2 (cholinergic receptor nicotinic beta 2 subunit): ISO from ClinVar PMID:26467025
- Abcc6 (ATP binding cassette subfamily C member 6): ISO from ClinVar PMID:10811882
- Slc6a1 (solute carrier family 6 member 1): ISO from ClinVar PMID:28492532
- Efemp2 (EGF-like fibulin extracellular matrix protein 2): ISO from ClinVar PMID:25741868; ISS from MouseDO
- Slc39a13 (solute carrier family 39 member 13): ISO from ClinVar PMID:25741868
- Adamts2 (ADAM metallopeptidase with thrombospondin type 1 motif, 2): ISO from ClinVar PMID:28492532
- Col5a1 (collagen type V alpha 1 chain): ISO from ClinVar PMID:22696272
- Eln (elastin): ISO from CTD PMID:12189163; ISO PMID:15381555; ISO PMID:15955094; 3 more
- Wdr44 (WD repeat domain 44): ISO from ClinVar PMID:25741868
- Fat4 (FAT atypical cadherin 4): ISO from ClinVar PMID:25741868
- Phip (PHIP subunit of CUL4-Ring ligase complex): ISO from ClinVar PMID:25741868
- Etfdh (electron transfer flavoprotein dehydrogenase): ISO from ClinVar PMID:16510302
- Myh11 (myosin heavy chain 11): ISO from ClinVar PMID:25741868
- Tlk2 (tousled-like kinase 2): ISO from ClinVar PMID:28492532
- Gorab (golgin, RAB6-interacting): ISO from ClinVar PMID:18997784
- Ltbp4 (latent transforming growth factor beta binding protein 4): ISO from ClinVar PMID:25741868; ISS from MouseDO
- Mvk (mevalonate kinase): ISO from ClinVar PMID:10369261
- Atm (ATM serine/threonine kinase): ISO from ClinVar PMID:17344846
- Atp7a (ATPase copper transporting alpha): susceptibility, ISO PMID:10739752
- Mitf (melanocyte inducing transcription factor): ISO from ClinVar PMID:25741868
- Foxred1 (FAD-dependent oxidoreductase domain containing 1): ISO from ClinVar PMID:22200994
- Fbln5 (fibulin 5): ISO PMID:12189163; ISO from ClinVar PMID:16374472; ISS from MouseDO
- Ggcx (gamma-glutamyl carboxylase): ISO from ClinVar PMID:25741868
- Col5a2 (collagen type V alpha 2 chain): ISO from ClinVar PMID:25741868
- Fbn1 (fibrillin 1): ISO from ClinVar PMID:21594993

Genes annotated directly: ISO from ClinVar (8):
Aloxe3, Ash1l, Atp6v0a2, Ddx3x, Hnrnpu, mt-Nd4, Nsd1, Znf865

Further genes annotated to more specific terms (8):
- Tubb5 (tubulin, beta 5 class I)
- Efemp1 (EGF-like fibulin extracellular matrix protein 1)
- Atp6v1a (ATPase H+ transporting V1 subunit A)
- Mapre2 (microtubule-associated protein, RP/EB family, member 2)
- Aldh18a1 (aldehyde dehydrogenase 18 family, member A1)
- Rin2 (Ras and Rab interactor 2)
- Gbe1 (1,4-alpha-glucan branching enzyme 1)
- Atp6v1e1 (ATPase H+ transporting V1 subunit E1)
